GO term: inositol-1,4-bisphosphate 1-phosphatase activity
Species: Xenopus laevis
Database: Gene Ontology annotations
Description: Catalysis of the reaction: 1D-myo-inositol 1,4-bisphosphate + H2O = 1D-myo-inositol 4-phosphate + phosphate.
Identifier: GO:0004441
Parent terms: is a inositol bisphosphate phosphatase activity
Aspect: molecular function
Evidence codes: IEA electronic annotation

Genes annotated directly (2):
- bpnt1.L (3'(2'), 5'-bisphosphate nucleotidase 1 L homeolog): enables, IEA
- inpp1.L (inositol polyphosphate-1-phosphatase L homeolog): enables, IEA
